CDP-choline pathway
Bos taurus, Gene Ontology annotations

The phosphatidylcholine biosynthetic process that begins with the phosphorylation of choline and ends with the combination of CDP-choline with diacylglycerol to form phosphatidylcholine.

Identifier: GO:0006657
Synonyms: Kennedy pathway; phosphatidylcholine biosynthesis from choline
Parent terms: is a phosphatidylcholine biosynthetic process
Aspect: biological process
Evidence codes: IBA biological aspect of ancestor; IEA electronic annotation

Genes annotated directly (4):
- CHKB (choline kinase beta): involved in, IBA
- CHKA (choline kinase alpha): involved in, IBA
- PCYT1B (phosphate cytidylyltransferase 1B, choline): involved in, IEA
- PCYT1A (phosphate cytidylyltransferase 1A, choline): involved in, IEA
